GO term: core mediator complex
Species: Drosophila melanogaster
Database: Gene Ontology annotations
Description: A protein complex that interacts with the carboxy-terminal domain of the largest subunit of RNA polymerase II and plays an active role in transducing the signal from a transcription factor to the transcriptional machinery. The core mediator complex has a stimulatory effect on basal transcription, and contains most of the same subdomains as the larger form of mediator complex -- a head domain comprising proteins known in Saccharomyces as Srb2, -4, and -5, Med6, -8, and -11, and Rox3 proteins; a middle domain comprising Med1, -4, and -7, Nut1 and -2, Cse2, Rgr1, Soh1, and Srb7 proteins; and a tail consisting of Gal11p, Med2p, Pgd1p, and Sin4p -- but lacks the regulatory subcomplex comprising Ssn2, -3, and -8, and Srb8 proteins. Metazoan core mediator complexes have similar modular structures and include homologs of yeast Srb and Med proteins.
Identifier: GO:0070847
Synonyms: C mediator complex; S mediator complex
Parent terms: is a RNA polymerase II transcription regulator complex
Aspect: cellular component
Evidence codes: IBA biological aspect of ancestor; IPI physical interaction; NAS non-traceable author statement

Genes annotated directly (28):
- ix (intersex): part of, NAS PMID:11090137
- kto (kohtalo): part of, IPI with MED17 PMID:24820420
- MED1 (Mediator complex subunit 1): part of, NAS PMID:11090137
- MED10 (Mediator complex subunit 10): part of, NAS PMID:11090137
- MED11 (Mediator complex subunit 11): part of, NAS PMID:11090137
- MED14 (Mediator complex subunit 14): part of, NAS PMID:11090137; IPI with MED17 PMID:24820420; IBA
- MED15 (Mediator complex subunit 15): part of, NAS PMID:11090137; IBA
- MED16 (Mediator complex subunit 16): part of, NAS PMID:11090137
- MED17 (Mediator complex subunit 17): part of, NAS PMID:11090137; IBA
- MED18 (Mediator complex subunit 18): part of, NAS PMID:11090137; IBA
- MED19 (Mediator complex subunit 19): part of, NAS PMID:11090137
- MED20 (Mediator complex subunit 20): part of, NAS PMID:11090137; IBA
- MED21 (Mediator complex subunit 21): part of, NAS PMID:11090137
- MED22 (Mediator complex subunit 22): part of, NAS PMID:11090137
- MED23 (Mediator complex subunit 23): part of, NAS PMID:11090137
- MED24 (Mediator complex subunit 24): part of, NAS PMID:11090137
- MED25 (Mediator complex subunit 25): part of, NAS PMID:11090137
- MED26 (Mediator complex subunit 26): part of, NAS PMID:11090137; IPI with MED14, MED17 PMID:24820420; IBA
- MED27 (Mediator complex subunit 27): part of, NAS PMID:11090137
- MED28 (Mediator complex subunit 28): part of, NAS PMID:11090137
- MED30 (Mediator complex subunit 30): part of, NAS PMID:11090137
- MED31 (Mediator complex subunit 31): part of, NAS PMID:11090137; IBA
- MED4 (Mediator complex subunit 4): part of, NAS PMID:11090137; IBA
- MED6 (Mediator complex subunit 6): part of, NAS PMID:11090137; IBA
- MED7 (Mediator complex subunit 7): part of, NAS PMID:11090137; IBA
- MED8 (Mediator complex subunit 8): part of, NAS PMID:11090137; IBA
- MED9 (Mediator complex subunit 9): part of, NAS PMID:11090137; IBA
- skd (skuld): part of, IPI with MED17 PMID:24820420
